hyp5(WBbt:0004685)
Caenorhabditis elegans, WormEnrichr library Anatomic Associations WormBase 2018

Set type: genes associated with an anatomical structure

Genes (31):
- unc-130 (Forkhead box protein unc-130)
- ceh-16 (Homeobox protein engrailed-like ceh-16)
- dpy-7 (Cuticle collagen dpy-7)
- elt-3 (Transcription factor elt-3)
- qua-1 (Protein qua-1)
- ndg-4 (Nose resistant-to-fluoxetine protein N-terminal domain-containing protein)
- btbd-10 (BTB domain-containing protein)
- egl-17 (uncharacterized protein)
- rncs-1 (ncRNA)
- nas-37 (Zinc metalloproteinase nas-37)
- clh-1 (CBS domain-containing protein)
- ceh-14 (LIM/homeobox protein ceh-14)
- vha-17 (V-type proton ATPase subunit e)
- sur-5 (Acetoacetyl-CoA synthetase)
- cut-6 (Cuticlin-6)
- cuc-1 (Copper transport protein ATOX1)
- mlt-7 (Peroxidase mlt-7 light chain)
- mec-8 (RRM domain-containing protein)
- mlt-8 (uncharacterized protein)
- lin-29 (C2H2-type domain-containing protein;Zinc finger transcription factor lin-29)
- mlt-10 (Molting protein mlt-10)
- hpl-1 (Chromobox protein homolog hpl-1)
- ltd-1 (Lim and transglutaminase domain protein ltd-1)
- nas-36 (Zinc metalloproteinase nas-36)
- dgn-1 (Dystroglycan 1)
- cki-1 (Cyclin-dependent kinase inhibitor 1)
- ceh-32 (Homeobox protein ceh-32)
- smf-3 (NRAMP-like transporter smf-3)
- aff-1 (Cell fusion protein aff-1)
- nrf-6 (Nose resistant to fluoxetine protein 6)
- lon-3 (Cuticle collagen lon-3)
